GO term: positive regulation of DNA-templated transcription
Species: Gallus gallus
Database: Gene Ontology annotations
Description: Any process that activates or increases the frequency, rate or extent of cellular DNA-templated transcription.
Identifier: GO:0045893
Synonyms: positive regulation of cellular transcription, DNA-dependent; positive regulation of transcription, DNA-dependent; positive regulation of transcription, DNA-templated; up regulation of transcription, DNA-dependent; up-regulation of transcription, DNA-dependent; upregulation of transcription, DNA-dependent
Parent terms: is a regulation of DNA-templated transcription; is a positive regulation of RNA biosynthetic process
Regulates: positively regulates DNA-templated transcription
Child terms with annotated genes: positive regulation of DNA-templated transcription, elongation (19); positive regulation of transcription by RNA polymerase I (20); positive regulation of transcription by RNA polymerase II (684); positive regulation of transcription by RNA polymerase III (12); carbon catabolite activation of transcription (3); positive regulation of termination of DNA-templated transcription (3); positive regulation of miRNA transcription (34); positive regulation of DNA-templated transcription initiation (36)
Aspect: biological process
Further genes annotated only to more specific terms: 536
Evidence codes: IBA biological aspect of ancestor; IDA direct assay; IEA electronic annotation; IMP mutant phenotype; ISA sequence alignment; ISO sequence orthology; ISS sequence or structural similarity; TAS traceable author statement

Genes annotated directly (16):
- FOXP1 (forkhead box P1): involved in, ISS PMID:20711475
- BMP4 (bone morphogenetic protein 4): involved in, IMP PMID:10021330; IEA
- FGFR1 (fibroblast growth factor receptor 1): involved in, TAS PMID:20299672
- LHX1 (LIM homeobox 1): involved in, IEA; ISS; ISS PMID:20711475
- TGFB3 (transforming growth factor beta 3): involved in, IMP PMID:18461597; IEA; ISS
- WNT11 (Wnt family member 11): involved in, ISS; IEA
- FZD4 (frizzled class receptor 4): involved in, IEA; ISO PMID:11044615
- TBX5 (T-box 5): involved in, IDA PMID:16880269; IDA PMID:18160705; IEA; ISS
- FGF8 (fibroblast growth factor 8): involved in, IMP PMID:9596583; IMP (part of cell population proliferation; part of limb bud formation) PMID:9596583
- GATA3 (GATA binding protein 3): involved in, IMP PMID:19924793; ISS; IEA
- KDM5A (lysine (K)-specific demethylase 5A): involved in, ISS; IEA
- ATVR1 (serine/threonine-protein kinase receptor): involved in, IEA; ISA PMID:10885742
- ACACA (acetyl-CoA carboxylase alpha): involved in, IMP PMID:16931873
- TEF (TEF, PAR bZIP transcription factor): involved in, IDA PMID:1922023
- EGR1 (early growth response 1): involved in, ISS; ISA PMID:9501495
- SOX2 (SRY-box 2): involved in, IDA PMID:7628452

Genes annotated directly: involved in, IEA (361):
A0A1D5P264, A0A8V0X683, A0A8V0X885, A0A8V0XAB0, A0A8V0XN14, A0A8V0XX09, A0A8V0XY91, A0A8V0XYK7, A0A8V0YCN1, A0A8V0YE59, A0A8V0YHD2, A0A8V0YHH6, A0A8V0YNK0, A0A8V0YYM3, A0A8V0Z084, A0A8V0ZIL0, AATF, ACTL6A, ACTN2, ACTR5, ACTR8, AGT, AGTR2, ALX1, ANKRD1,
APBB1, AR, ARGLU1, ARHGEF11, ARID5B, ARL2BP, ARNT2, ATAD2, ATF4, ATMIN, ATN1, ATOH8, BCL10, BLM, BMP10, BMP2, BMP7, BRCA1, BRCA2, BRD7, BRPF1, BUD31, CAMK4, CBFB, CCAR1,
CCDC124, CD38, CDH1, CDK5RAP2, CENPJ, CEP290, CHST4, CHURC1, CITED2, CLOCK, CNOT9, COL1A1, CRAMP1, CREBBP, CRLF3, CTBP1, CTBP2, CTCF, CTNNB1, DEAF1, DLX5, DTX3L, E2F1, E2F5, EBF3,
EGF, ELF1, ELF2, ENY2, EOMES, EP300, ERBB4, ESR1, ESR2, ESRRG, ETS1, ETV1, ETV4, ETV5, FAM129B, FBXW11, FEZF1, FEZF2, FGF10, FGF23, FLI1, FOS, FOSL2, FOXA2, FOXE1,
FOXI1, FOXJ1, FOXK1, FOXK2, FOXM1, FOXO1, FUBP3, FZD1, FZD2, FZD7, GATA5, GDF6, GLIS2, GPBP1, GPBP1L1, GREM1, GRHL2, GTF2H1, HAS3, HCFC2, HDAC1, HES1, HINFP, HMBOX1, HMGB2,
HNF1B, HNF4A, HNF4beta, HNF4G, HOXA11, HOXC13, HSF5, ID2, IGF1, IL10, ILK, ING4, INHBA, INO80, INO80C, INO80D, INPP5K, IRF1, IRF4, IRF5, IRF6, IRF7, JADE1, JMY, JUN,
KAT2A, KAT6A, KAT6B, KCNH2, KDM3A, KDM7A, KDM8, KLF15, KLF2, KLF7, KMT2E, LHX2, LHX3, LHX5, LOC101748577, LOC423499, LOC424577, LRP5, LRP6, MAML1, MAP2K1, MAP3K12, MAP3K5, MAX, MAZ,
MCIDAS, MCRS1, MDFIC, MECOM, MED1, MED12, MED14, MED16, MED20, MED27, MED4, MEF2A, MEF2B, MEF2C, MEF2D, MGA, MID2, MITF, MLXIPL, MMS19, MRPL12, MSL1, MSL2, MSL3, MSTN,
MTA1, MTA2, MTA3, MYB, MYC, MYCBP, MYCN, MYOCD, NAA15, NCOA1, NCOA4, NCOA7, NEK4, NEUROD1, NFE2L2, NFIA, NFIB, NFIC, NFIL3, NFIX, NFKB1, NFRKB, NIF3L1, NKX2-5, NKX3-1,
NOS1, NOTCH1, NPAT, NR1D1, NR1D2, NR1H3, NR3C1, NR4A3, NSD1, NUP62CL, NUP98, PARK7, PARP9, PAX2, PAX6, PBXIP1, PCBD2, PHF2, PHIP, PICALM, PITHD1, PKN3, PLCB1, POU3F3, PPARA,
PRDM10, PRDM16, PRKCB, PSEN1, PSMC3IP, PTCH1, PTF1A, PUS1, PYGO1, PYGO2, QRICH1, RAI1, RARA, RBPJ, RBPMS2, RERE, REST, RET, RFX6, RNF10, RNF14, RNF20, RORB, RRP1B, RSF1,
RUNX1, RUNX2, RUNX3, RWDD1, RXRA, RYBP, SALL1, SERTAD2, SFRP1, SHC1, SHH, SKAP1, SLC30A9, SMARCA2, SMARCA4, SMO, SNX5, SOST, SOX11, SOX8, SOX9, SP3, SPP1, SRA1, SREBF1,
STAT1, SUPT3H, SUPT7L, TADA1, TADA2A, TADA2B, TADA3, TAF5L, TBR1, TBX1, TBX15, TBX18, TBX19, TBX2, TBX20, TBX21, TBX22, TBX3, TBX4, TBX6, TBXT, TCF3, TDRD3, TFAP4, TFEB,
THRAP3, TLE3, TNNI2, TRIM14, TRIM24, TRIM25, TRIM32, TRIM37, TRIM8, UBE3A, USP22, VEZF1, VGLL2, WAC, WDR77, WHSC1L1, WT1, WWC1, XPC, YAF2, YAP1, YWHAH, YY2, ZBTB17, ZBTB32,
ZBTB48, ZFHX3, ZFPM2, ZIC1, ZIC3, ZNF341, ZNF410, ZNF423, ZNF516, ZNF711, ZXDC

Genes annotated directly: involved in, IEA; ISS (14):
CAPN3, GATA4, GATA6, GLI1, HIF1A, HNF1A, JMJD6, MED17, MED24, NPAS2, NR2F2, NR5A2, SOX10, STAT3

Genes annotated directly: involved in, IBA; IEA (17):
- SFR1 (SWI5 dependent homologous recombination repair protein 1)
- MLLT3 (MLLT3, super elongation complex subunit)
- RNF6 (ring finger protein 6)
- TRIP4 (thyroid hormone receptor interactor 4)
- USP16 (ubiquitin specific peptidase 16)
- EDRF1 (erythroid differentiation regulatory factor 1)
- ILF2 (interleukin enhancer binding factor 2)
- KMT2A (lysine methyltransferase 2A)
- TP53INP1 (tumor protein p53 inducible nuclear protein 1)
- GPATCH3 (G-patch domain containing 3)
- ZNF318 (zinc finger protein 318)
- ARID1A (AT-rich interaction domain 1A)
- AFAP1L2 (actin filament associated protein 1 like 2)
- BICRA (glioma tumor suppressor candidate region gene 1)
- MLLT11 (myeloid/lymphoid or mixed-lineage leukemia; translocated to, 11)
- TP53INP2 (tumor protein p53 inducible nuclear protein 2)
- SMARCC1 (SWI/SNF related, matrix associated, actin dependent regulator of chromatin subfamily c member 1)

Genes annotated directly: involved in, IBA (15):
ARID1B, CITED4, DYRK1A, GLTSCR1L, ING1, LBH, MSANTD1, MYRF, MYRFL, NDP, RPS6KA1, SETD7, SMARCC2, WBP2, WBP2NL

Genes annotated directly: involved in, ISS (7):
- SETD3 (SET domain containing 3, actin histidine methyltransferase)
- MAD2L2 (mitotic arrest deficient 2 like 2)
- GLI2 (GLI family zinc finger 2)
- CAND1 (cullin associated and neddylation dissociated 1)
- EAF2 (ELL associated factor 2)
- ARNTL2 (aryl hydrocarbon receptor nuclear translocator-like 2)
- ARNTL (aryl hydrocarbon receptor nuclear translocator like)

Shown not to apply (2):
- ATVR1 : involved in, IDA PMID:10885742
- BMP2 : involved in, IMP PMID:18461597
